# GO0043015 gamma tubulin binding

Organism: Mus musculus
Source: miEAA, miRWalk GO mature

microRNAs (3):
- mmu-miR-181b-5p
- mmu-miR-324-3p
- mmu-miR-7b-5p
